Organism: Homo sapiens
Source: Harmonizome dataset CCLE Cell Line Gene CNV Profiles
Set type: cell line
Association: gene-cell line associations by copy number variation of gene across cell lines
Measurement: copy number variation by microarray

High copy number (1352):
TMEM164, AMMECR1, PCDH19, SH3BGRL, CTNND1, SYTL4, TNMD, XRCC6P5, SRPX2, SNORD96B, TMX2-CTNND1, MIR3978, MIR548F5, LOC100130849, SUMF2, PHKG1, CHCHD2, NUPR2, FUNDC1, TSPAN6, GRB10, MIR3147, GUSBP10, ZNF716, MIR548AE2,
LINC00229, LOC650226, DKFZp434L192, MRPS17, NIPSNAP2, PSPH, SNORA15, CCT6A, ZNF713, SEPTIN14, MIR548AN, POM121L12, COBL, MIRLET7B, MIR4763, ZNF479, KIF16B, PARVB, LINC01446, PPARA, MIRLET7BHG, FKBP9P1, LOC100289650, PSG10P, CRYBB2P1,
LOC390705, HPVC1, IGLL3P, VSTM2A-OT1, VSTM2A, GPKOW, PRAF2, WDR45, TFE3, CCDC120, GRIPAP1, KCND1, OTUD5, SEC61G, LRP5L, LANCL2, VOPP1, SYP, PLP2, PRICKLE3, EPHA1-AS1, PQBP1, TIMM17B, ERAS, PIM2,
SLC35A2, PCSK1N, MAGIX, OR5M10, EGFR, EGFR-AS1, NUDT10, PAGE1, NXT2, GUCY2F, GAGE5, GAGE4, GAGE13, GAGE8, FOXP3, PPP1R3F, GAGE7, GAGE12I, GAGE12J, GAGE12F, GAGE2D, GAGE2E, GAGE2A, GAGE2B, GAGE2C,
GAGE12C, GAGE1, GAGE6, GAGE12H, GAGE12B, GAGE12D, GAGE12E, GAGE12G, HDAC6, GATA1, PRR5, OR5M11, FGL2, KCNE5, PSMD10, ACSL4, CCDC22, PARP8, CCDC146, OR5M1, OR5M8, GSAP, CTAGE15, ATG4A, COL4A6,
TSC22D3, VSIG1, CACNA1F, TCAF2, EMB, OR5AP2, OR5AR1, OR9G1, OR9G9, OR9G4, OR5M9, OR5M3, GGT5, POM121L9P, APTR, IRS4, RSBN1L, PTPN12, OR8J1, OR8K1, KIF26A, ASPG, MIR203A, MIR203B, RD3L,
ATP5MJ, TDRD9, PPP1R13B-DT, SUSD2, DNAJA1, SMU1, MCTS1, MID2, LINC02914, TMEM60, PHTF2, CABIN1, OR5AK2, SNORA79, ZNF410, OR8H1, OR8K3, ENTPD5, RPL13AP17, OR5T1, FAM161B, OR8U3, OR8U1, LOC100128531, CRYBB2,
SEL1L, CHGA, GOLGA5, LGMN, LYSET, MOAP1, GTF2A1, ITPK1-AS1, AMN, ZNF839, EVL, DEGS2, ZFYVE21, MOK, WDR20, XRCC3, GON7, UBR7, SYNE3, PPP1R13B, GLRX5, SCARNA13, SNHG10, LHFPL7, TEX13B,
TRMT61A, COX8C, CKB, BAG5, BTBD7, HLA-DQA1, MIR4709, NPC2, ISCA2, SYNDIG1L, ABCD4, VRTN, OR4C46, VSX2, OR5AK4P, TCL6, TCL1B, TCL1A, MIS18BP1, PROX2, RPS6KL1, DLST, TUNAR, LINC01550, SNORD127,
FKBP3, FCF1, AREL1, TRAF3, CDC42BPB, MIR4505, CEP128, PRPF39, PGF, COL6A4P2, ZC2HC1C, EIF2B2, MLH3, BEGAIN, WDR25, FANCM, SLC25A47, WARS1, SLC25A29, MIR345, EIF5, SNORA28, KLC1, YY1, DGKK,
BMP15, VRK1, GSC, PTGR2, GSKIP, ATG2B, BBOF1, ALDH6A1, C14orf132, BDKRB2, BDKRB1, COA8, OR5T3, CRYBB3, FOXN3, LINC00605, TNFAIP2, LINC00523, EXOC3L4, DLK1, SNORD113-1, MEG8, SNORD113-2, MIR1185-2, MIR376A2,
MIR376A1, MIR1193, MIR1197, MIR376C, MIR376B, MIR379, SNORD114-31, SNORD114-30, SNORD114-20, SNORD114-1, SNORD114-6, SNORD114-5, SNORD114-4, MIR494, MIR337, MIR136, MIR665, MIR889, MIR411, SNORD114-14, MIR539, MIR493, MIR495, MIR300, MIR381,
MIR380, MIR323A, MIR2392, MIR654, MIR543, MIR758, MIR1185-1, MIR487B, SNORD114-22, SNORD114-23, SNORD114-21, SNORD114-26, SNORD114-27, SNORD114-24, SNORD114-25, SNORD114-28, SNORD114-29, MIR299, MIR433, MIR432, MIR431, SNORD113-9, SNORD113-4, SNORD113-5, SNORD113-6,
SNORD113-7, RTL1, MIR329-2, MIR329-1, SNORD114-8, MIR127, SNORD114-9, SNORD114-3, SNORD114-2, SNORD114-7, SNORD114-19, SNORD114-18, SNORD114-13, SNORD114-12, SNORD114-11, SNORD114-10, SNORD114-17, SNORD114-16, SNORD114-15, MIR770, MEG3, MIR409, MIR485, MIR154, MIR134,
MIR410, MIR668, MIR369, MIR541, MIR412, MIR496, MIR382, MIR323B, MIR656, MIR655, MEG9, MIR487A, MIR377, NDUFB1, CPSF2, ATXN3, KLHL28, TOP1P2, PIWIL3, SETD3, CCDC85C, CCNK, LTBP2, SPECC1L, SLC24A4,
DICER1, MIR3173, FAM199X, ESX1, RIN3, ITPK1, CINP, HSP90AA1, MIR1247, DIO3, DIO3OS, MARK3, PRIMA1, KIAA1671, PRPS1, SGSM1, DICER1-AS1, ANKRD9, MIR4309, RCOR1, TECPR2, OR4A5, DIO2, TOGARAM1, YLPM1,
PNMA1, DIO2-AS1, PAPOLA, HHIPL1, ACYP1, CCNB3, AKAP4, FOXN3-AS1, FOXN3-AS2, SERPINA3, SERPINA4, SERPINA5, SERPINA13P, AK7, DORIP1, LINC01148, RIPPLY1, CLDN2, GARIN2, ERG28, CCDC196, COL4A5, SPATA7, PWWP3B, KCNK10,
ACOT6, GGT1, DTX2P1-UPK3BP1-PMS2P11, TTC8, SLC10A1, GPR65, HISLA, ZFYVE1, POM121L10P, CCDC177, DCAF4, SERPINA11, RBM25, BCRP3, STON2, CLBA1, CDCA4, GLRA2, LINC00239, ERH, CLMN, PPP2R5C, GSTZ1, NOXRED1, TMED8,
ZDHHC22, CIPC, GALNT16, IRF2BPL, RIOX1, RPL10L, ESRRB, SLIRP, SLIRP-OT1, DCAF5, LRRC74A, ANGEL1, VASH1, ALKBH1, VIPAS39, AHSA1, ISM2, OR2A5, ADCK1, SERPINA6, PPP4R4, SERPINA10, IFI27L2, IFI27, FAM181A,
IFI27L1, FAM181A-AS1, DDX24, OTUB2, NAALADL2-AS3, PAGE4, CCDC197, ASB2, MIR4710, ACOT4, FSCB, TGFB3, GPATCH2L, IFT43, BATF, AP5M1, GPR132, SHROOM4, ATP6V1D, EIF2S1, PLEK2, NUDT14, TMEM229B, IGLL5, FLVCR2,
ZC3H14, DNAL1, TTLL5, SERPINA1, RADX, CATSPERB, GNAT3, TRIP11, RNY4, CYP46A1, TTC9, ADAM20, MED6, ADAM20P1, ADAM21, MAP3K9, SYNJ2BP, PAPLN, LOC100289511, SRSF5, ADAM21P1, COX16, PSEN1, SYNJ2BP-COX16, CHURC1,
PLD4, AHNAK2, GPX2, MIR4706, LOC100506321, RAB15, SLC8A3, SMOC1, SERPINA12, SPTB, AKAP5, ZBTB25, PLEKHG3, SUSD6, ZBTB1, TEX21P, HSPA2, MTHFD1, OR2A25, OR2A2, OR2A12, PPP1R36, FLRT2, FERMT2, SLC39A9,
NEK9, MIR4708, GNPNAT1, ERO1A, PSMC6, STYX, FUT8-AS1, OR2A14, CEP170B, FANCB, MOSPD2, EML1, SLC25A53, BTBD6, VESTAR, INF2, ADSS1, ZBTB42, AKT1, SIVA1, EXD2, SAMD15, POMT2, MIR1260A, NGB,
TMEM63C, LINC00520, RPL13AP3, TBPL2, KTN1, KTN1-AS1, ATG14, VTI1B, RDH11, RDH12, SPTLC2, ACTN1, MIR650, MIR502, MIR188, MIR501, MIR532, MIR362, MIR500A, MIR500B, MIR660, USP27X-DT, USP27X, OR6B1, ADAM3A,
OR2F1, MIDEAS, C14orf180, TMEM179, JAG2, PPP4R3A, JDP2, EXOC5, EFCAB11, OR8U8, DLGAP5, LGALS3, PALS1, PIGH, FBXO34, SERPINA9, COQ6, OR2F2, PTGER2, PLEKHH1, DDHD1, PTPN21, TC2N, FBLN5, PMS2P9,
TBC1D8B, PLEKHD1, NRK, SERPINA7, RNF128, NUMB, GPHN, FUT8, ZFP36L1, LOC145474, SNORD56B, PCNX1, APTX, FNTB, WDR89, MAX, CHURC1-FNTB, DPF3, EML5, FOS, LINC01220, GALC, TMED10, ASB9, PIGA,
VEGFD, ASB11, VPREB1, RBM41, ESR2, KCNH5, ECT2, SPATA16, OR5L2, NCEH1, ZFYVE26, PACS2, UNC79, ARG2, SEMA3C, SNW1, TDP1, CRIP1, CRIP2, TEDC1, MTA1, CLCN5, CCDC198, NAA30, GPR68,
KIAA0586, POT1, DACT1, MAGI2-AS3, HYAL6P, WASL, HYAL4, OR5D13, NDUFA5, IQUB, LMOD2, ASB15, L3HYPDH, GPR135, JKAMP, MAPK1IP1L, BRF1, TIMM9, TOMM20L, PELI2, PTGDR, MIR548Y, SIK1, GPHB5, NID2,
HGF, TXNDC16, CCDC88C, PSMC1, SGPP1, SIPA1L1, SYNE2, PPP2R5E, OR5D18, TMEM215, OR5D14, OR5L1, ARL8B, EDEM1, MIR4789, GPR137C, LOC100287704, SERPINI2, SIX6, C14orf39, TMEM260, SIX1, OR5T2, BMX, CLTRN,
CA5B, INE2, AP1S2, ZRSR2, PPP6R2, OTX2, PSMA3, ARID4A, PSMA3-AS1, FRMD6-AS1, OTX2-AS1, DNAAF6, NUP62CL, MIOX, ADM2, GNAI1, LMF2, SBF1, NCAPH2, NRDE2, DAAM1, BMS1P20, MIR5580, RHOJ, CNIH1,
GMFB, CDKN3, CGRRF1, TMEM229A, SLITRK3, TMEM212, GHSR, TNFSF10, TEX22, SPAM1, MIR4308, SAMD4A, GCH1, LOC154872, GPR37, TRG-AS1, RPS6KA5, ACOT2, DGLUCY, SNORA11B, DHRS7, PCNX4, MAGI2-AS2, PPM1A, TRMT5,
TAS2R16, CCDC175, SERTAD4BP, ACTR10, WDHD1, SOCS4, DENND6B, RTRAF, PLD1, SIX4, CPT1B, CHKB-CPT1B, NRXN3, RNF148, RNF133, KCNK13, SCO2, BMP4, ABHD12B, PYGL, HDAC10, MAPK11, MAPK12, PLXNB2, TMX1,
LINC00640, RIGI, LINC00642, RGS6, TOPORS, TZMP1, RAI2, ZNF733P, SCML1, BEND2, DYNC1H1, ZBBX, PDCD10, RTN1, ACE2, GRPR, OR5J2, CD36, CDC50B, ACO1, LOC100129345, UPK3BL1, OR5D16, MNAT1, POLR2J2,
TOP3B, TYMP, LRRC77P, SLC38A6, SLC13A1, MFN1, GNB4, ZNF639, CHKB-DT, SYT16, CHKB, SYCE3, KLHDC7B, LINC00648, FEZF1, FEZF1-AS1, RPL22L1, EIF5A2, MAPK8IP2, TOMM5, RAD51B, TRIM51, NDUFB6, KCNMB3, FRMD6-AS2,
WDR49, FRMD6, TMEM121, MIR551B, OR5AS1, IL1RAPL2, DMAC2L, CDKL1, REPS2, MAP4K5, ATL1, SAV1, PASD1, OR8H3, SERPINI1, BCHE, TSHR, GOLIM4, ARMH4, SNAPC1, HIF1A-AS2, LINC01192, NIN, SLC35F4, PPM1F,
AASS, MIR569, PTPRZ1, SCUBE1, CALM1, TRIM9, PTPRN2, TUBGCP6, SCML2, RS1, CDKL5, DLD, OR8H2, OR8I2, CA5BP1, OR8J3, OR8K5, ZNF81, L2HGDH, ZMAT3, PIP, PCLO, TTC7B, SBDS, TMEM248,
ZBTB5, TAF1L, HIF1A, MDGA2, POLE2, TBL1XR1, CADPS2, SELENOO, LRR1, SLC2A2, RPS29, TNIK, LINC01588, LINC01599, VCPKMT, SOS2, ARF6, MIR4768, ASL, OR5I1, SYPL1, GUSB, VKORC1L1, CDHR3, LOC493754,
SLC26A3, CBLL1, GRHPR, OR10AG1, LAMB1, NAMPT, LAMB4, EBLN3P, PMS2P5, STAG3L2, GTF2IRD2, NCF1, SNORA22, CCT6A2P, GTF2IRD1P1, SEMA3A, LINC00174, CCDC71L, RABGEF1, YWHAEP1, ZNF680, ZNF107, PRKCH, LOC641746, SEMA3E,
FNDC3B, PNPLA8, LINC01005, HBP1, LRRN3, LINC01014, STAG3L4, MIR4476, ARMC10, PMS2P4, NAPEPLD, RPL19P12, CRCP, PMPCB, SPDYE7P, TSPAN12, PANX2, TRABD, WNT16, ING3, RPL36AL, MGAT2, DNAAF2, TAS2R40, LINC03033,
INTS4P2, TMEM139, CASP2, GSTK1, EFCAB10, OR6V1, OR6W1P, RINT1, ATXN7L1, ORAI2, EGFEM1P, KCTD7, MIR5090, MIR4467, ALKBH4, LRWD1, POLR2J, SLC7A14, LOC441242, NHS, PPEF1, OR5F1, PSMC2, DNAJC2, CACNA2D1,
SLC26A4-AS1, DUS4L, ZCCHC7, SLC26A4, BCAP29, CASTOR2, NCF1C, GTF2IRD2B, RCC1L, COG5, GPR22, ZNF138, CLDN4, ZNF117, METTL27, CLDN3, ABHD11, BICDL3P, MIR4284, OR7E5P, VPS37D, LIMK1, ZNF273, ERV3-1, KLHDC1,
ZNF727, TMEM270, LINC02903, LINC00578, ELN, DNAJB9, THAP5, LRRC17, MLXIPL, TBL2, BCL7B, PIK3CG, PRKAR2B, FZD9, NSUN5P2, FBXL13, NOBOX, BAZ1B, YPEL1, LOC100289561, SPDYE6, POLR2J3, ZNF679, POM121, PRKRIP1,
EIF4H, MIR590, CCT6A3P, KCNMB2, MIR4285, SDF2L1, CCDC116, YDJC, PPIL2, MIR301B, MIR130B, SLC26A5, LAT2, GTF2I, RFC2, CPED1, OR5W2, OR9A2, SRPK2, MIR3914-1, MIR3914-2, CCL26, CIMAP1B, PPP1R3A, RHBDD2,
MIR4651, TAS2R41, TAS2R60, FAM3C, FAM131B, ZYX, GPR85, SMIM30, TMEM168, EPHA1, SNORA14A, CCL24, TMEM120A, POR, NEMF, KLHDC2, CLCN1, GALNT17, CLDN11, FDPSP2, RELN, ZNF277, MDH2, LHFPL3-AS1, KMT2E-AS1,
MAPK1, STYXL1, STAG3L1, TRIM74, TRIM73, STAG3L3, NCF1B, SEMA3D, NSUN5P1, FBXO10, ZNF92, DTX2, FKBP6, STX1A, DNAJC30, BUD23, SPDYE5, EIF3IP1, POM121C, ZNF735, GRM3, ELAPOR2, LRFN5, ZNF736, LOC100630923,
BTBD18, SELENOH, POLR1E, TPK1, SKIL, CLIP2, MOV10L1, SOFU1, KEL, TRPV5, SRRM3, DPY19L2P2, TRIM59, EPHB6, TRPV6, SH2B2, LINC00207, SAMTOR, P2RX3, PRKCI, SLC43A1, RTN4RL2, HSPB1, YWHAG, SSC4D,
PRG2, ZP3, MIR4540, APLNR, LINC01004, RTL6, KMT2E, TEX47, CUX1, MLC1, SSRP1, CNOT12, PMS2P3, MYL10, TMEM243, TIMM10, DMTF1, LHFPL3-AS2, GTF2IRD1, RASA4, PAXIP1-AS2, LOC728743, RARRES2, REPIN1, LINC00996,
ZNF775, INSIG1, MIR3666, MIR3654, GIMAP8, GIMAP4, GIMAP7, VCX2, LRRC61, ZBED10P, GIMAP6, TP53TG1, GIMAP1, TMEM176A, TMEM176B, UBE2L3, GIMAP5, GIMAP1-GIMAP5, MIR3907, CRYGN, WDR86-AS1, WDR86, GBX1, CNPY1, AOC1,
NUB1, ASB10, FOXP2, MIR671, ABCF2, SMARCD3, CHPF2, MIR3919, KPNA4, SCARNA7, IQCJ, MIR4475, ORC5, EN2, XRCC2, C3orf80, IFT80, KCND2, MIR15B, MIR16-2, SMC4, TRIM50, SPDYE2B, SPDYE2, SRI,
STEAP4, GTF2IRD2P1, NSUN5, MIR548F4, ASIC3, PRG3, TMUB1, FASTK, CDK5, ABCB8, KCNH2, GPR160, SLC4A2, SAMD7, LOC100128164, SEC62, LRRIQ4, NOS3, ATG9B, SLC43A3, LRRC55, MOGAT3, VGF, AP1S1, NAT16,
SERPINE1, MIR4653, MED19, TMX2, TRIM56, RNF32, RNF32-DT, ZDHHC5, CROT, PIR, PIR-FIGF, ANKRD7, PAXIP1, PAXIP1-DT, UBE2L6, LSM8, LOC285889, HTR5A-AS1, SMTNL1, CUL1, HTR5A, LINC00244, MIR595, RUNDC3B, CLP1,
SERPING1, SBDSP1, LINC00898, MIR153-2, MIR651, ACTR3B, SLC25A40, RHEB, PIM3, CRELD2, IL12A, PHC3, POMZP3, AGAP3, MNX1, MNX1-AS1, LRRC34, BCL11B, LRRC31, NOM1, MIR185, LINC00689, MUC12, CNTLN, LSMEM1,
IFRD1, ABCB4, LMBR1, SCHIP1, PLOD3, FIS1, ZNHIT1, CLDN15, IQCJ-SCHIP1, DOCK4, IL17REL, UFSP1, SRRT, TRIP6, EPHB4, SLC12A9, ACHE, MIR5707, AHCYL2, PRKAG2-AS1, PUS7, LOC100506585, EZH2, TMEM121B, UBE3C,
MIR130A, YPEL4, DNAJB6, MIR3201, ESYT2, PRKAG2, IFT22, ZNF41, TPI1P2, TNPO3, TRMT2A, MIR4761, MIR1306, MIR3618, DGCR8, SHH, ARVCF, GALNT11, C7orf33, MELK, MIR4767, ZNF800, DBF4, LINC01003, FABP5P3,
MIR592, FAM185A

Low copy number (126):
- AQP4 (aquaporin 4)
- MIR4318 (microRNA 4318)
- DSG4 (desmoglein 4)
- DSG3 (desmoglein 3)
- DSC2 (desmocollin 2)
- DSC3 (desmocollin 3)
- DSC1 (desmocollin 1)
- RAB5A (RAB5A, member RAS oncogene family)
- NOL4 (nucleolar protein 4)
- MIR302F (microRNA 302f)
- SULF1 (sulfatase 1)
- LOC100652770
- DSG1 (desmoglein 1)
- FAM95C (family with sequence similarity 95 member C)
- PCAT18 (prostate cancer associated transcript 18)
- TTR (transthyretin)
- ASXL3 (ASXL transcriptional regulator 3)
- TTK (TTK protein kinase)
- DMAC1 (distal membrane arm assembly component 1)
- KIAA1328 (KIAA1328)
- IGFBPL1 (insulin like growth factor binding protein like 1)
- ALDH1B1 (aldehyde dehydrogenase 1 family member B1)
- CKMT1A (creatine kinase, mitochondrial 1A)
- DSG2 (desmoglein 2)
- FAM201A (family with sequence similarity 201 member A)
- AQP4-AS1 (AQP4 antisense RNA 1)
- GLIS3-AS1 (GLIS3 antisense RNA 1)
- DCAF10 (DDB1 and CUL4 associated factor 10)
- DPYS (dihydropyrimidinase)
- SLC25A51 (solute carrier family 25 member 51)
- ZNF658 (zinc finger protein 658)
- FAM74A3 (family with sequence similarity 74 member A3)
- SPATA31A3 (SPATA31 subfamily A member 3)
- ANKRD18A (ankyrin repeat domain 18A)
- KCTD1 (potassium channel tetramerization domain containing 1)
- CATSPER2 (cation channel sperm associated 2)
- CHST9 (carbohydrate sulfotransferase 9)
- MCHR1 (melanin concentrating hormone receptor 1)
- CDH2 (cadherin 2)
- SATL1 (spermidine/spermine N1-acetyl transferase like 1)
- PINX1 (PIN2 (TERF1) interacting telomerase inhibitor 1)
- VLDLR (very low density lipoprotein receptor)
- PUM3 (pumilio RNA binding family member 3)
- KCNV2 (potassium voltage-gated channel modifier subfamily V member 2)
- VLDLR-AS1 (VLDLR antisense RNA 1)
- AK3 (adenylate kinase 3)
- MAGT1 (magnesium transporter 1)
- PGAM4 (phosphoglycerate mutase family member 4)
- PGK1 (phosphoglycerate kinase 1)
- CYSLTR1 (cysteinyl leukotriene receptor 1)
- COX7B (cytochrome c oxidase subunit 7B)
- TAF9B (TATA-box binding protein associated factor 9b)
- SLC28A1 (solute carrier family 28 member 1)
- BOC (BOC cell adhesion associated, oncogene regulated)
- ATP7A (ATPase copper transporting alpha)
- FGF16 (fibroblast growth factor 16)
- MAGEE1 (MAGE family member E1)
- MIR384 (microRNA 384)
- TENT5D (terminal nucleotidyltransferase 5D)
- FAM74A1 (family with sequence similarity 74 member A1)
- NEXMIF (neurite extension and migration factor)
- LOC643486
- P2RY10 (P2Y receptor family member 10)
- RTL3 (retrotransposon Gag like 3)
- MIR4328 (microRNA 4328)
- TGIF2LX (TGFB induced factor homeobox 2 like X-linked)
- MIR548M (microRNA 548m)
- AQP7P3 (aquaporin 7 pseudogene 3)
- LOC642929 (general transcription factor II, i pseudogene)
- LPAR4 (lysophosphatidic acid receptor 4)
- POF1B (POF1B actin binding protein)
- ZNF711 (ZFX family zinc finger ZNF711)
- CPXCR1 (CPX chromosome region candidate 1)
- HMGN5 (high mobility group nucleosome binding domain 5)
- BRWD3 (bromodomain and WD repeat domain containing 3)
- APOOL (apolipoprotein O like)
- ABCB7 (ATP binding cassette subfamily B member 7)
- GPR174 (G protein-coupled receptor 174)
- DLC1 (DLC1 Rho GTPase activating protein)
- CELF4 (CUGBP Elav-like family member 4)
- DMRT3 (doublesex and mab-3 related transcription factor 3)
- RFX3 (regulatory factor X3)
- ITM2A (integral membrane protein 2A)
- GET1 (guided entry of tail-anchored proteins factor 1)
- ATRX (ATRX chromatin remodeler)
- DMRT1 (doublesex and mab-3 related transcription factor 1)
- SHB (SH2 domain containing adaptor protein B)
- ANKRD20A4P (ankyrin repeat domain 20 family member A4, pseudogene)
- CHM (CHM Rab escort protein)
- TBX22 (T-box transcription factor 22)
- AKR1C3 (aldo-keto reductase family 1 member C3)
- COL22A1 (collagen type XXII alpha 1 chain)
- XKRX (XK related X-linked)
- NOX1 (NADPH oxidase 1)
- CSTF2 (cleavage stimulation factor subunit 2)
- THSD4 (thrombospondin type 1 domain containing 4)
- ELK1 (ETS transcription factor ELK1)
- TMEM35A (transmembrane protein 35A)
- TRMT2B (tRNA methyltransferase 2B)
- CENPI (centromere protein I)
- UXT (ubiquitously expressed prefoldin like chaperone)
- UXT-AS1 (UXT antisense RNA 1)
- LOC440896
- RPA4 (replication protein A4)
- LOC642423
- CNTNAP3B (contactin associated protein family member 3B)
- DRP2 (dystrophin related protein 2)
- DOCK8 (dedicator of cytokinesis 8)
- ERG (ETS transcription factor ERG)
- ARL13A (ARF like GTPase 13A)
- FOXD4L6 (forkhead box D4 like 6)
- ZNG1F (Zn regulated GTPase metalloprotein activator 1F)
- RPS6KA6 (ribosomal protein S6 kinase A6)
- PGM5P2 (phosphoglucomutase 5 pseudogene 2)
- MIR101-2 (microRNA 101-2)
- GLP1R (glucagon like peptide 1 receptor)
- KDM4C (lysine demethylase 4C)
- MCF2L (MCF.2 cell line derived transforming sequence like)
- SPATA31A6 (SPATA31 subfamily A member 6)
- ZNF595 (zinc finger protein 595)
- SMARCA2 (SWI/SNF related BAF chromatin remodeling complex subunit ATPase 2)
- METTL21C (methyltransferase 21C, AARS1 lysine)
- TEX30 (testis expressed 30)
- LRTM3 (leucine rich repeat transmembrane protein 3)
- PLPP6 (phospholipid phosphatase 6)
- RPL23AP7 (ribosomal protein L23a pseudogene 7)

Gene set: NCIH3255
